# Aged leonine appearance

Organism: Homo sapiens
Source: Human Phenotype Ontology gene annotations

Genes with this phenotype in their diseases (1):
- TWIST2 (twist family bHLH transcription factor 2): focal facial dermal dysplasia type III (OMIM:227260)

Genes in whose patients this phenotype was looked for and not seen (1):
- EMILIN1 (elastin microfibril interfacer 1): arterial tortuosity-bone fragility syndrome (OMIM:620908, 0/6)

Identifier: HP:0008509
Parent terms: is a Prematurely aged appearance
